Organism: Homo sapiens
Source: MSigDB 2026.2.Hs, GO biological process

Members (78):
- ABR (ABR activator of RhoGEF and GTPase)
- ADCYAP1 (adenylate cyclase activating polypeptide 1)
- ALS2 (alsin Rho guanine nucleotide exchange factor ALS2)
- APC2 (APC regulator of Wnt signaling pathway 2)
- ARAP1 (ArfGAP with RhoGAP domain, ankyrin repeat and PH domain 1)
- ARHGAP11A (Rho GTPase activating protein 11A)
- ARHGAP42 (Rho GTPase activating protein 42)
- ARHGEF16 (Rho guanine nucleotide exchange factor 16)
- ASAP3 (ArfGAP with SH3 domain, ankyrin repeat and PH domain 3)
- BCAR3 (BCAR3 adaptor protein, NSP family member)
- BCR (BCR activator of RhoGEF and GTPase)
- CCDC125 (coiled-coil domain containing 125)
- CORO1C (coronin 1C)
- DAB2IP (DAB2 interacting protein)
- DOCK10 (dedicator of cytokinesis 10)
- DOCK11 (dedicator of cytokinesis 11)
- DOCK8 (dedicator of cytokinesis 8)
- DOCK9 (dedicator of cytokinesis 9)
- ECT2 (epithelial cell transforming 2)
- EVI5 (ecotropic viral integration site 5)
- EVI5L (ecotropic viral integration site 5 like)
- EZH2 (enhancer of zeste 2 polycomb repressive complex 2 subunit)
- ITGA6 (integrin subunit alpha 6)
- ITGB1 (integrin subunit beta 1)
- MMUT (methylmalonyl-CoA mutase)
- MTSS2 (MTSS I-BAR domain containing 2)
- NDEL1 (nudE neurodevelopment protein 1 like 1)
- NET1 (neuroepithelial cell transforming 1)
- NF1 (neurofibromin 1)
- NTRK1 (neurotrophic receptor tyrosine kinase 1)
- ODAM (odontogenic, ameloblast associated)
- PLXNB1 (plexin B1)
- PRTN3 (proteinase 3)
- RAB11FIP2 (RAB11 family interacting protein 2)
- RACK1 (receptor for activated C kinase 1)
- RALBP1 (ralA binding protein 1)
- RALGAPA1 (Ral GTPase activating protein catalytic subunit alpha 1)
- RALGAPA2 (Ral GTPase activating protein catalytic subunit alpha 2)
- RALGAPB (Ral GTPase activating protein non-catalytic subunit beta)
- RANGAP1 (Ran GTPase activating protein 1)
- RAP1A (RAP1A, member of RAS oncogene family)
- RAP1GAP (RAP1 GTPase activating protein)
- RAPGEF1 (Rap guanine nucleotide exchange factor 1)
- RAPGEF2 (Rap guanine nucleotide exchange factor 2)
- RAPGEF3 (Rap guanine nucleotide exchange factor 3)
- RASGRP1 (RAS guanyl releasing protein 1)
- RASGRP2 (RAS guanyl releasing protein 2)
- RGP1 (RGP1 partner of RAB6A GEF complex)
- RGS1 (regulator of G protein signaling 1)
- RGS10 (regulator of G protein signaling 10)
- RGS16 (regulator of G protein signaling 16)
- RGS6 (regulator of G protein signaling 6)
- RGS7 (regulator of G protein signaling 7)
- RGS8 (regulator of G protein signaling 8)
- RHOG (ras homolog family member G)
- RIC1 (RIC1 partner of RAB6A GEF complex)
- RTN4R (reticulon 4 receptor)
- S100A10 (S100 calcium binding protein A10)
- SCRIB (scribble planar cell polarity protein)
- SEMA4D (semaphorin 4D)
- SGSM3 (small G protein signaling modulator 3)
- SH3BP1 (SH3 domain binding protein 1)
- SIPA1L1 (signal induced proliferation associated 1 like 1)
- SNX13 (sorting nexin 13)
- SNX18 (sorting nexin 18)
- SNX9 (sorting nexin 9)
- SRGAP2 (SLIT-ROBO Rho GTPase activating protein 2)
- SYDE1 (synapse defective Rho GTPase activating protein 1)
- SYDE2 (synapse defective Rho GTPase homolog 2)
- TBC1D2 (TBC1 domain family member 2)
- TBC1D20 (TBC1 domain family member 20)
- TBC1D30 (TBC1 domain family member 30)
- TBC1D7 (TBC1 domain family member 7)
- THY1 (Thy-1 cell surface antigen)
- TSC1 (TSC complex subunit 1)
- USP17L2 (ubiquitin specific peptidase 17 like family member 2)
- USP6NL (USP6 N-terminal like)
- ZC3H15 (zinc finger CCCH-type containing 15)

Set: GOBP_POSITIVE_REGULATION_OF_GTPASE_ACTIVITY
positive regulation of GTPase activity
Exact source: GO:0043547
